Organism: Homo sapiens
Source: Enrichr library DisGeNET
Set type: genes associated with a disease
Resource: https://www.disgenet.org

Genes (11):
HPT, PTH, VDR, CDKN1B, MEN1, CCND1, GNAS, LRP5, AP2S1, CASR, HIC1

Gene list: hyperparathyroid
